positive regulation of protein polymerization (GO:0032273)
Mus musculus, miEAA, GO Annotations indirect mature

microRNAs (3):
- mmu-miR-34b-5p
- mmu-miR-223-3p
- mmu-miR-24-3p
